Organism: Candida parapsilosis CDC317
Source: Gene Ontology annotations
Aspect: molecular function
Evidence codes: IEA electronic annotation

Genes annotated directly (1):
- CPAR2_802120 (uncharacterized protein): enables, IEA

GO term: actin lateral binding
Binding to an actin filament along its length.
Identifier: GO:0003786
Parent terms: is a actin filament binding
